# Lung v1-L2-Goblet

Organism: Homo sapiens
Source: Enrichr library Azimuth 2023
Set type: marker genes of a cell type
Resource: https://azimuth.hubmapconsortium.org/

Genes (9):
- C3 (complement C3)
- CXCL17 (C-X-C motif chemokine ligand 17)
- FAM3D (FAM3 metabolism regulating signaling molecule D)
- GABRP (gamma-aminobutyric acid type A receptor subunit pi)
- LCN2 (lipocalin 2)
- MSMB (microseminoprotein beta)
- PSCA (prostate stem cell antigen)
- WFDC2 (WAP four-disulfide core domain 2)
- ZG16B (zymogen granule protein 16B)
